negative regulation of T cell differentiation in thymus (GO:0033085)
Mus musculus, miEAA, GO Annotations indirect mature

microRNAs (30):
mmu-miR-106b-5p, mmu-miR-126a-5p, mmu-miR-17-5p, mmu-miR-190a-5p, mmu-miR-190b-5p, mmu-miR-1912-3p, mmu-miR-20a-5p, mmu-miR-210-3p, mmu-miR-26a-5p, mmu-miR-297a-5p, mmu-miR-297b-3p, mmu-miR-344d-3p, mmu-miR-344e-3p, mmu-miR-362-5p, mmu-miR-410-3p, mmu-miR-425-5p, mmu-miR-466a-3p, mmu-miR-466b-3p, mmu-miR-466c-3p, mmu-miR-466d-3p, mmu-miR-466e-3p, mmu-miR-466n-3p, mmu-miR-466p-3p, mmu-miR-467g, mmu-miR-5098,
mmu-miR-669a-3-3p, mmu-miR-669a-3p, mmu-miR-669f-3p, mmu-miR-669m-3p, mmu-miR-669o-3p
